# PMC4816531-pntd.0004570.s003.xls-LCD Vs C UP-Unnamed 2

Organism: Homo sapiens
Source: Enrichr library Rummagene signatures
Set type: gene sets mined from supplementary tables of open-access papers
Resource: https://rummagene.com/

Labelled up (16):
- ABCD2 (ATP binding cassette subfamily D member 2)
- ATP1A3 (ATPase Na+/K+ transporting subunit alpha 3)
- CD3G (CD3 gamma subunit of T-cell receptor complex)
- FCRL6 (Fc receptor like 6)
- GLB1L2 (galactosidase beta 1 like 2)
- GZMB (granzyme B)
- GZMH (granzyme H)
- KCNA3 (potassium voltage-gated channel subfamily A member 3)
- KIAA0825 (KIAA0825)
- KLRG1 (killer cell lectin like receptor G1)
- MYO6 (myosin VI)
- PROK2 (prokineticin 2)
- PTPRM (protein tyrosine phosphatase receptor type M)
- SATB2 (SATB homeobox 2)
- THEMIS (thymocyte selection associated)
- TTN (titin)

Study: PMC4816531
